hsa-miR-339-3p
Homo sapiens, DIANA-TarBase v9

Targets supported by CLASH, PAR-CLIP (1):
- ATP5F1B (ATP synthase F1 subunit beta)

Targets supported by Chimeric fragments (1):
NR3C1

Targets supported by Chimeric fragments, HITS-CLIP, PAR-CLIP (1):
SRM

Targets supported by HITS-CLIP (119):
ACACB, ACSL3, ADGRB2, ALG13, ANK3, ANKH, ANKRD6, ARHGAP26, ARHGEF12, ARID5B, ASAP1, BBX, BLOC1S4, C22orf39, CAPN2, CCDC28A, CEMIP, CHD9, CLUH, COA4, CPNE3, CREM, CSPG4, CTPS1, CUL3,
DCAF10, DCC, DECR1, DESI1, DLST, DNM1, DNM2, DOP1B, EIF5, EIF5A, ELOVL5, ENDOD1, FAM76B, FARSA, GALNT7, GAR1, GATAD2B, GCN1, GPR137C, GRHL1, GRPEL2, HDAC4, HIRA, HTR1A, HYPK,
IPO13, ITM2B, KAT14, KCNC2, KCNK17, KLHL18, KMT5B, L3MBTL2, LSS, MAFB, MAML1, MARF1, MATR3, MBLAC2, MCCC1, MCM3AP, MEN1, MFN2, MTCH2, MTSS2, MYO6, NAA25, NACC1, NFIA, NUCKS1,
PAN2, PAN3, PBX3, PCDH19, PDCD2, PDGFRB, PGK1, PHB2, PI4KA, PLXNA1, PRDX3, PRRG1, PRUNE1, PSMB4, PSMD10, PTGFRN, PTK2B, RAB1B, RAC1, RAP2A, RBM12, RELA, RNF138, RPL35A, RPS5,
RREB1, SASH1, SERP1, SETD2, SYNE1, TIAL1, TMCO6, TMEM120B, TNPO1, TOMM40, TUBB2A, UBE2O, VPS36, WAPL, YPEL2, ZBTB45, ZFP82, ZFYVE9, ZNF664

Targets supported by HITS-CLIP, PAR-CLIP (15):
- AARS1 (alanyl-tRNA synthetase 1)
- CAPRIN1 (cell cycle associated protein 1)
- CKB (creatine kinase B)
- CLPTM1 (CLPTM1 regulator of GABA type A receptor forward trafficking)
- EDC4 (enhancer of mRNA decapping 4)
- FLNA (filamin A)
- HECTD1 (HECT domain E3 ubiquitin protein ligase 1)
- KDM3B (lysine demethylase 3B)
- MED13L (mediator complex subunit 13L)
- MGRN1 (mahogunin ring finger 1)
- NOP10 (NOP10 ribonucleoprotein)
- PSMC3 (proteasome 26S subunit, ATPase 3)
- PTPN1 (protein tyrosine phosphatase non-receptor type 1)
- RHOF (ras homolog family member F, filopodia associated)
- VCPIP1 (valosin containing protein interacting protein 1)

Targets supported by HITS-CLIP, PAR-CLIP, qCLASH (1):
PTBP3

Targets supported by HITS-CLIP, qCLASH (1):
KMT5A

Targets supported by Luciferase Reporter Assay (1):
TET2

Targets supported by PAR-CLIP (574):
STRBP, ZNF219, LRRC8A, RUVBL1, ID3, EIF4G2, EIF3A, SFPQ, ASXL2, PPM1G, BCKDK, CHAC1, TMCO4, CAPN1, PIM1, PRRC2B, RPL8, BMS1, ZBED6, PFN2, DAB2IP, ELFN1, SNAPC4, FRYL, UBTF,
ATXN2L, RNF113A, ZNF652, DIAPH1, PHLPP2, RLF, PDCD11, TUBGCP2, DIP2B, GRSF1, PTPRS, PPIF, NHSL3, CAD, TRIM13, GALNT6, RAD23A, RRP1B, ITPRID2, ELAVL1, CDK6, TAOK2, ARHGDIA, H1-2, SSR3,
HSP90AB1, NIN, PBX2, TNRC6A, EZR, ENSG00000198211, ECHS1, SIM2, DDX24, NUAK1, DUSP8, HIPK2, TAP1, WDTC1, ATP2B4, BAP1, DCAF7, CHADL, STK4, PBRM1, SSPN, PPP2R1B, PITPNM1, DCAF1, FKBP1C,
NUFIP2, DUT, TNRC18, AXL, FASN, BRAP, UQCC1, SAPCD2, CCT6A, MYC, ABCB9, LRP10, SYMPK, MAST1, FBXW5, MCM7, ZBED1, SEMA6B, SMCHD1, ADAMTS5, PLIN3, CSNK2A1, TAF6L, LARP1, LMNB2,
MFAP1, LATS2, CLPTM1L, ZXDC, DNAJA4, DUSP2, MTA2, SF3B4, BLOC1S2, PIK3R4, CCNT1, PIM2, CDC42BPA, EIF3D, PHF12, HIVEP3, SAMD4B, LIMK1, RTN4, PLBD2, CLASRP, FLYWCH2, ARF1, SYT17, H2AC17,
SPINT2, AHNAK, RALGAPA2, GTSE1, SYNGAP1, H1-10, RRAGC, PTPRK, S100A16, ZNF316, GLIS2, KCNK1, SH2D3A, TIPRL, MBD1, VAV2, HIP1, CYTH1, ARRDC4, CSNK1E, PTBP1, CDK13, FNIP2, PLEKHG3, RNF38,
ACTN1, XRCC5, VCP, GPR83, ATF6B, TBCB, NCBP3, RFX1, RAVER1, NDUFB10, CAMK1, MYMK, GTF2E1, CACTIN, USP3, JMJD8, BCAR3, SCAP, NCKAP5L, DHCR7, TMEM259, PRMT1, KMT2B, MAF1, ANKHD1-EIF4EBP3,
CMTM7, ZBTB16, PDS5B, ZCCHC14, ADH5, CNNM2, MEGF8, SBNO2, LAMB3, FAT1, CASKIN2, NTSR1, SLC25A25, TOP1, CBX6, TOB2, FANCC, NCOR2, ABR, ASNS, PTGES2, SSH1, NR2F2, DDX6, FERMT3,
EIF2B3, ZSCAN32, CLTB, PIEZO1, HCFC1, SOCS7, GLS, EPS8, MEX3A, TMEM39A, HACE1, MAFK, TMEM245, ASH1L, HIST1H3B, NPR2, UBR4, ZCCHC2, UBAP2L, U2AF2, HR, HPS6, ZIC2, RSU1, PLAGL2,
ACTB, DLD, SERTAD2, MARVELD1, INPP5E, RUSC2, STIP1, SLC16A3, ISL1, PABPC1, SRSF8, RMI1, MED13, HMGA2, CBX5, ANKRD11, PCNX3, FAM91A1, FBXO41, SKIC2, PLEC, IRS2, NF1, ZBTB10, EHD4,
PSMD8, CCDC126, HSP90B1, SERINC3, ACTG1, RPL10A, GPRC5A, ITGA3, LMNA, SCAF1, RRP12, CCDC150, SETD7, SPRING1, IL17RD, RCC2, PLEKHA6, ALKBH5, ZNF503, YY1, COQ9, LRRC1, TRIB1, IGSF8, MAT2A,
H2BC9, NELFB, MIGA2, CRABP2, POLRMT, RAB11A, GIPC1, SNTB1, PLXND1, MT-ND6, EEF2, TP53INP2, DDX52, SVIL, SPCS3, RPS15A, SNRPD2, MSI1, MACF1, ZNF335, PPTC7, TUBB, KDM3A, TASOR2, CHMP1A,
NDOR1, TSPAN12, FAM168B, ZNF746, TCFL5, PRRC2C, SACK1G, ANKRD17, CKAP5, NAA30, BCS1L, RHOG, PFAS, H2AX, PPP3R1, CREBBP, MTOR, PRR14L, GPATCH3, MKNK2, DAGLA, GTF3C4, BICD2, HSP90AA1, TCF3,
LINGO1, MYH9, SNRPC, JUP, EHMT2, RABGGTB, CD164, LARP4, EIF4A1, SBF1, LRRC8E, DAXX, PPP1R12C, CSRNP1, PHRF1, TMED2, FBXW11, THRA, RPS6KA2, SNRPG, GNA11, DCXR, PKD1, CDC14A, RAPH1,
SLC7A1, REV1, ZC3H15, ATXN1L, BCCIP, CDC25A, MIDN, ISY1, ACLY, FAM120A, CCHCR1, UBE2T, CHKA, ANKFY1, DYNLL1, ANP32A, RIMS3, MYL12A, SCYGR2, PSAP, LSM1, PITPNM2, ATF5, UBN1, ATP5MC1,
MFHAS1, VASP, YTHDF3, IRF2BPL, SERPINH1, ADAMTS7, ADPRS, WDR45B, REXO1, AREG, SHISA5, FEM1A, COL1A1, DPF1, EIF4A3, NFAT5, FOXRED2, LTBP3, PICALM, CYB5B, NUDT22, ABCF2, MYH14, CCP110, MYO9B,
ATP6V0A1, GLMP, PRRC2A, ZNF346, RPAIN, SAMD1, HELZ2, CALM3, TMTC3, KCNMA1, SRPK2, WBP1L, RANGAP1, SREBF2, ITPR3, LLGL1, ERCC6L2, SPEG, LRFN4, ADNP, WDFY3, NFE2L1, HUWE1, RCBTB1, PPIE,
GPATCH2L, BBC3, ZNF276, CDR2L, TRIM39-RPP21, CLTC, ZNF646, DMWD, NDRG1, STRN4, CDK12, ATL1, SLC39A1, COX11, C6orf62, NFIC, LTBP4, FASTKD4, ERGIC3, GTF2F1, AGPAT1, ANKRD40, FBXL16, KDM2A, SNX8,
FGR, CIAO1, GGA3, YWHAG, HMOX2, SLC7A5, CD2AP, TBK1, PTDSS2, GAPDH, SON, RPN1, PER1, FAF1, MBNL1, CDC20, UNC45A, FBXO28, NAGLU, MLXIP, GPR176, NRP1, UBA1, HOMER2, TPM4,
MON1B, RNF11, INHBA, WDCP, DGKA, TMEM167B, CHD4, MDH1, SACK1H, ZNF320, SYNGR2, DCAF11, SUPT7L, EP400, AR, ZNF581, SLC15A3, DDX21, SP1, GRWD1, GTF2B, FRK, UBE2E1, MELTF, KIAA2013,
PIAS3, ZFP36, PDLIM5, SLC1A5, SRRM1, PFKM, DPP9, GNG12, SEC24C, PPP4C, MGAT4B, IQGAP3, MED16, TRIM33, SIMC1, ARLN, NFIB, FOXP1, LDOC1, MRRF, SERBP1, NACC2, RNF26, ZNF678, WDR82,
ATG9A, AGO2, SLC39A9, RPRD1A, CCND1, TXNDC5, SLC2A8, KIF20A, EIF4H, RAI14, USF1, PLXNB2, SLC35E1, ERG28, MAP2K7, SMARCAL1, HIF1A, CACNA2D1, AHCY, EPHA2, RPS11, SREBF1, GREB1L, DCUN1D1, SUCO,
GSR, CLSTN1, MROH1, BORCS7, RAB11B, ZNF469, RBL1, CCNI, EIF2S1, ZFP36L1, RRBP1, TRIM28, CAPN15, GTPBP2, GLA, NDUFS6, ANKRD13C, ESYT1, CHERP, PDE4A, TBC1D14, PAICS, USP42, ZBTB7A

Targets supported by qCLASH (9):
ABTB2, FBXL17, LAMA5, LRRC59, PIM3, SELENOS, SLC12A2, SOX4, UBR3
